dna packaging complex
Homo sapiens, Harmonizome dataset COMPARTMENTS Text-mining Protein Localization Evidence Scores

A protein complex that plays a role in the process of DNA packaging. (Gene Ontology, GO_0044815)

Set type: cellular component
Association: protein-cellular component associations from automated text-mining of biomedical literature
Measurement: association by text-mining

Genes (393):
H3-7, H3-3A, H3-3B, H2AC19, H2AC18, H2AC20, CENPA, HJURP, CENPC, H4C9, H4C4, H4C3, H4C2, H4C5, H4C12, H4C11, H4C1, H4C6, H4C14, H4C8, H4C15, H4C16, H4C13, CENPS, CENPN,
H3-5, TOP1, PARP1, CASP3, H2AZ1, SMC2, AIFM3, NCAPD2, CENPH, SMARCA5, H2AB2, CENPT, H2AB1, CENPB, H2AC8, H2AC4, H2AZ2, MACROH2A1, GTF3C1, MACROH2A2, H2AJ, DNAH8, H2AC17, H2AC7, H2AC14,
H2AC12, H2AC11, NCAPH2, BAZ1B, SMARCA4, SMC4, RBBP4, SMARCA2, DNTT, HMGN1, H2BC1, H2BC5, H2BC9, H2BC18, H2BC26, H2BC7, H2BC4, AKAP8, HMGN2, MAP2K5, CHD1, BRD4, SMC5, NCAPD3, HDAC9,
H3C15, H3C13, H3C14, PTMS, KAT2B, HMGN5, SMC3, SMARCA1, HMGB1, HMGB2, H2AX, KAT2A, HDAC1, NFIC, AURKB, BDP1, LIG1, SMC6, NFIX, SETD2, HMGB3, PIR, SRCAP, SUPT6H, LGALS4,
DNASE1, H1-1, TBP, NIPBL, MAPK7, JUN, SSRP1, TP53, NFIB, NFIA, DNMT3B, CHAF1A, EP400, ZNF274, MECP2, ZMIZ1, ATF1, CETN1, RPS6KA5, SIN3A, HMGN3, SLBP, HABP2, CARD17P, PRC1,
HDAC2, H1-2, NR3C1, LIG3, KIF4A, PTPN13, HNMT, H1-5, GTF3A, INCENP, CETN2, H3C6, BANF1, H3C3, H3C10, CREBBP, SMARCB1, MGAM, H3C1, EP300, DNMT3A, DNASE1L3, DNMT1, BAX, KAT5,
BAZ1A, H1-4, EME1, KIFAP3, H1-10, CTCF, SP6, DOT1L, NSMCE2, MYCN, CD4, KDM1A, USP5, HSPA4, CBX3, SMARCC1, CBX5, HDAC3, MAP3K12, PIAS2, XAB2, RAD21, CDC14A, KAT7, SETD1A,
MEAF6, TAF8, BPTF, POLI, PRDM9, SLK, SMC1A, ATRX, ING4, TTF1, MN1, FOS, NTHL1, ARID2, EZH2, PDS5B, H1-3, ESPL1, CENPW, ANXA5, CAND1, RCOR1, CLPX, TADA2A, GTF2B,
TRAF3, KLF1, LIG4, POU2F1, CECR2, KIF3B, XPA, ASXL1, STRA13, RCOR2, PHF8, HAT1, XPC, ESR1, ARID1A, TIMM8B, NFE2, CASP7, NF1, CHD4, H3C8, H3C4, H3C11, H3C2, H3C12,
H3C7, PARG, RNF168, RCOR3, DCAF4, CHRAC1, KDM2A, AASDHPPT, FOXA1, PRAMEF10, H1-6, NAP1L1, JADE3, KBTBD11, H2AB3, HP1BP3, HDAC8, SPTB, HDAC5, CDKN1A, ASPH, APCS, BCL2, ING1, ELP3,
ATXN7, BRPF1, DNMT3L, ATM, RNF8, CREB1, CHD3, WDR5, PGR, NDC80, ME3, TRRAP, USP16, H1-0, AADACL3, NAP1L4, MSL3, SUV39H1, YY1, MUS81, EDF1, SBF1, SS18L1, TFF1, CASP8,
TAF3, JADE1, PCNA, HLX, ERCC4, PHF10, RAD54B, BRD2, JDP2, RNF20, SETD3, KMT2A, XRCC1, JADE2, CTCFL, PBRM1, TLE3, BAZ2A, WIPF2, CHD6, CASP9, TGFB1, IFNB1, PADI4, DFFB,
KIF3A, EED, ASF1A, KRT19, ING5, PRM2, SUPT5H, SMARCC2, ZBTB32, PRSS50, TNF, KDM5C, SMARCAD1, RAD51, YEATS4, BMI1, UBTF, APOH, COPRS, MKRN3, UNG, RNF169, TAT, CENPL, LDB3,
BBOX1, XRCC4, ALB, CENPQ, KAT8, NPM3, GMNN, HMGCR, BRD1, BCL7C, NCOR1, CUX1, MYB, FOXM1, IRS1, PRM1, H2BW1, BRCA1, FEN1, SUPT7L, ING3, CARM1, FOXA2, ACTR3B, SIRT1,
TLR9, TOP3A, STK38, ZW10, PLAU, MTA1, SPACA5, SET, DDB1, KDM7A, SCN10A, SIN3B, SLC38A2, CHD5, DNA2, ASH2L, TAL1, CUL3, RCC1, DPF3, CDK9, NIPSNAP3B, MORC3, KRT18, AKT1,
MTM1, CENPE, TNFRSF1B, REST, DCAF1, RAD50, HDAC4, HRAS, GADD45A, CENPU, DDB2, OGA, LRWD1, NCOA1, CRP, SUPT4H1, CDR2, ACTR8
